Transcription factor: ZNF444 (zinc finger protein 444)
Species: Homo sapiens
Database: DoRothEA, low-confidence levels D and E
Confidence scale: A (highest, curated) to E (lowest, predicted from motifs or co-expression)

Confidence E, positive mode of regulation (555):
SIX5 CA11 C16orf86 TRAPPC12 FBXO44 SYMPK HEXIM2 RNASE10 PPP1R26 XKR8 AP4M1 DNAJC4 FAM234A RHBDD3 AAAS GALNS MBLAC1 NUBP2 WBP1 RILP SSH3 TMEM240 RAB11A ZNF865 NCDN
PIGQ TSR3 NPRL3 VPS28 SIRT7 PPP1R35 PPP2R5B FBXW5 CUTA TPRA1 AFMID MACROD1 MTFR1L YWHAZ TMEM150A APBB1 BRAT1 CNNM3 ARMC5 ANKRD13B GABBR1 ZNF775 CTC1 RANBP10 CDIP1
ZER1 MAP4K2 ASPSCR1 CCS C15orf40 QRICH2 MYL12B DALRD3 MRPL38 NISCH C14orf93 ARFRP1 NAA50 STX10 PCED1A DEF8 TPRN PPP1R16A ZGLP1 LYPLA2 NAXD FAM229A KXD1 MAP2K7 RHOA
ZNF768 EBF4 GGT7 C19orf53 NT5C3B ARF6 MISP3 WDR13 PPOX SLC4A2 ACBD4 PELI3 CNOT3 ARL2 SCAMP4 SGSM3 KAT8 AKT1S1 EMP1 USP21 KIFC2 SAFB2 NME3 USE1 ZNF358
YJU2B ZSCAN18 ANKRD24 INPPL1 ENTREP3 PSD RNF215 ZNF497 MROH1 UBQLN1 TMUB1 TRMT2A SDHAF1 FAAP20 RAB24 ADCK5 INO80E NAGPA ROGDI GRTP1 POLL FBRSL1 ANTKMT ZNF524 MARCHF9
XAB2 ZNF862 PPP1R12C DNASE1 FBRS RASSF7 KLHDC3 NOSIP SNORC ZNF692 SHARPIN INPP5E AJM1 RPS19BP1 CUEDC2 APBB3 MAF1 APBA3 REX1BD BOLA1 UCK1 PSMC2 RING1 VPS51 PRPF40B
ENTPD6 GNPTG OSBPL7 TMEM129 FAHD2B NFKBIL1 AKAP8L INPP5J IRF3 ZFTRAF1 ECI1 PARD6A LMNTD2 TPCN1 GTPBP6 TMEM205 BTBD2 OCEL1 DEAF1 LRRC14 TP53I13 ZNF771 HEXIM1 TRIR TARBP2
TMEM219 MAP2K2 SUGP1 POMT2 INTS15 ZNF517 BSDC1 SH2B1 STARD10 RFXANK STUB1 CPLANE2 LEMD2 RAB5A ZNF76 ZNHIT1 CLK2 GPR35 ACTR2 ING5 UQCC3 WDR24 ZNF784 NR2F6 GTF3C5
MOB2 RNF208 CRTC1 ATG4B ZNF428 SCARF1 TM7SF2 CACFD1 ASIC3 SPOUT1 WDR59 DTX3 MRPL43 COQ8B WFIKKN1 CLK3 TBKBP1 METTL26 PPP1R3E ATG4D ENKD1 ACSF3 SLC25A27 STARD3 SPHK2
CTSF ZFPM1 MADCAM1 IQCE NICN1 JOSD2 CDK5RAP3 TUBA1B PLXNB1 DPP7 DVL2 DHPS TMEM161A MAP3K10 MCRIP1 PPP1R37 CXXC1 L3MBTL1 SELENBP1 HDAC11 PRR14 YME1L1 ABTB1 VWA5B2 TXNRD2
GIGYF1 DPF2 SAC3D1 KAT2A PTOV1 MPG TRIM11 LRTOMT PAK4 LTBP3 NEIL1 SUB1 REPIN1 MEN1 MVB12A ARHGAP33 HDHD3 RXRB ZNF316 FAM3A SF3A2 ZNF837 IFT140 ACTMAP GGA1
DNASE1L2 UCN SLC2A11 ANKS3 PNPLA7 CCDC106 OTUD5 SIPA1 KYAT1 SIRT5 ZNF787 SH3GLB1 SCNN1D VAMP2 GFER THAP3 TSC2 PRRT2 ATP13A1 SLC26A6 ZNF205 ZNF211 SPECC1L PAGR1 TRAPPC5
IRF2BP1 ADGRL1 TSC22D4 FGF22 AGAP3 MBD3 RAB40C SH3GLB2 DCAKD ZNF653 THAP7 STK36 KLHL22 OGG1 PIAS4 RBCK1 TSNARE1 CBY1 MAP1LC3A BRF1 DNAJB2 RECQL5 ZFP41 PIN1 GLI4
YPEL3 RNASEH2C RPP21 XRCC1 ELOF1 URGCP ZNF133 MCRIP2 SIGIRR HSD11B1L DXO BNIPL PRRT1 SOX12 DFFB DOC2A POMT1 CLN3 C1orf35 ZSCAN26 SAT2 FCSK RPP25L CC2D1A PNPLA6
TAFAZZIN C8orf82 ZNF414 RAB11B C19orf44 PICK1 CCDC85B SLC27A1 FASTK SNAP47 CRELD1 HEMK1 HDAC10 FAM174C TEX22 TMEM91 NTHL1 HYI BRICD5 CLDN15 RFNG MTERF2 ALKBH7 PACS2 TSPOAP1
MAPK8IP2 ITGB1 CDK10 ZBTB48 PATZ1 TAB1 RAB11FIP3 DMAP1 TBC1D13 ACD FIZ1 ZNF581 SLC25A29 FBXL15 FOXO6 CCDC120 MYPOP ZNF580 CDIPT NAT14 HEXD WNT6 TLE2 NELFB NECAB3
GEMIN4 IZUMO4 ZDHHC8 USP20 ZNF513 NEURL4 PHF1 PKN3 INTS11 FGF17 PYGO2 SLC33A2 PPT2-EGFL8 FBXL19 ACOT8 SPTLC1 METRN GPR108 METTL25B SLC38A10 CTBP1 CAPN10 CAPS KRABD3 WDR83
P4HTM GHDC PSPN SPACA6 COPS7B TUBG2 BICRA TSLIG3C KLC4 LMF1 FUZ TBC1D17 ING4 FKBP8 FBXL8 SMIM1 NUMA1 ARRDC1 CTU1 HSF4 MRPL41 EHMT2 ZNF579 BZW1 TJAP1
SLC37A4 PCSK4 MIIP ACSS1 PTDSS2 SLC27A5 CACTIN ACTR3 SYNE4 KMT5C USF2 ZBTB45 PIH1D1 TMEM121 ARFGAP2 MUS81 ADAMTS13 DYRK1B RGL2 TCEA2 ATG16L2 CDK20 CRIP3 BORCS6 IRF4
METTL21A SCAF1 SGF29 PMM1 PEX6 ACAP3 SLC35H1 RABL6 WDR83OS ZNF446 ZNF691 TUBGCP6 MRPS34 D2HGDH DMPK PLA2G6 MLLT6 TMEM175 IL11RA HSF1 PALM3 IL17RC ZNF688 MZF1 FBXL12
POGZ CTF1 NME4 AP1G2 MPST STK25 RANBP3 SAMD1 SLC25A42 TMEM80 INAFM1 SEMA4G SCRIB SLC75A1 NDFIP2 LZTS3 AK1 FBXO46 GPR137 ZNF282 CDAN1 FYTTD1 LRRC45 ULK1 TRADD
HSBP1L1 MTRFR WDR6 NPIPA3 ARL16 ELMO3 OBSL1 SLC22A17 CROCC SIRT3 IGSF8 TMEM8B CDC42 CCDC159 TMEM143 SLC26A11 MRPS26 PPP1R3F MAPRE1 TMUB2 LIME1 SNRNP70 ABHD8 BCAT2 MED25
AIP MTA1 MIB2 STK11 NUDT16L1
